GO term: regulation of Notch signaling pathway
Species: Canis lupus familiaris
Database: Gene Ontology annotations
Description: Any process that modulates the frequency, rate or extent of the Notch signaling pathway.
Identifier: GO:0008593
Synonyms: regulation of N signaling pathway; regulation of N signalling pathway; regulation of Notch signalling pathway
Parent terms: is a regulation of signal transduction
Regulates: regulates Notch signaling pathway
Child terms with annotated genes: negative regulation of Notch signaling pathway (19); positive regulation of Notch signaling pathway (22)
Aspect: biological process
Evidence codes: IBA biological aspect of ancestor; IEA electronic annotation

Genes annotated directly (1):
- NEURL1 (neuralized E3 ubiquitin protein ligase 1): involved in, IBA

Genes annotated directly: involved in, IBA; IEA (6):
GALNT11, LFNG, LLGL1, LLGL2, POFUT1, RFNG

Genes annotated directly: involved in, IEA (4):
- ADAM10 (ADAM metallopeptidase domain 10)
- DTX1 (deltex E3 ubiquitin ligase 1)
- PRAG1 (PEAK1 related, kinase-activating pseudokinase 1)
- TSPEAR (thrombospondin type laminin G domain and EAR repeats)

Further genes annotated to more specific terms (38):
- BEND6 (BEN domain containing 6)
- WNT1 (Wnt family member 1)
- RITA1 (RBPJ interacting and tubulin associated 1)
- ENHO (energy homeostasis associated)
- TCIM (transcriptional and immune response regulator)
- CDK3 (cyclin dependent kinase 3)
- ARRDC1 (arrestin domain containing 1)
- NRARP (NOTCH regulated ankyrin repeat protein)
- HES5 (hes family bHLH transcription factor 5)
- ZBTB7A (zinc finger and BTB domain containing 7A)
- MESP1 (mesoderm posterior bHLH transcription factor 1)
- POGLUT1 (protein O-glucosyltransferase 1)
- HIF1AN (hypoxia inducible factor 1 subunit alpha inhibitor)
- DLK2 (delta like non-canonical Notch ligand 2)
- ZMIZ1 (zinc finger MIZ-type containing 1)
- GATA5 (GATA binding protein 5)
- TM2D1 (TM2 domain containing 1)
- ARRB1 (arrestin beta 1)
- RMP64 (ribonuclease MRP subunit p64)
- JAG2 (jagged canonical Notch ligand 2)
- TGFB2 (transforming growth factor beta 2)
- PDCD10 (programmed cell death 10)
- BMP2K (BMP2 inducible kinase)
- DLK1 (delta like non-canonical Notch ligand 1)
- TP63 (tumor protein p63)
- TM2D2 (TM2 domain containing 2)
- RHBDF2 (rhomboid 5 homolog 2)
- JAG1 (jagged canonical Notch ligand 1)
- AAK1 (AP2 associated kinase 1)
- MRPL4 (mitochondrial ribosomal protein L4)
- MMP14 (matrix metallopeptidase 14)
- DLL4 (delta like canonical Notch ligand 4)
- ITGB1BP1 (integrin subunit beta 1 binding protein 1)
- HEY1 (hes related family bHLH transcription factor with YRPW motif 1)
- HEY2 (hes related family bHLH transcription factor with YRPW motif 2)
- DLL1 (delta like canonical Notch ligand 1)
- YAP1 (Yes1 associated transcriptional regulator)
- CBFA2T2 (CBFA2/RUNX1 partner transcriptional co-repressor 2)
